# Congenital ophthalmoplegia

Organism: Homo sapiens
Source: PanelApp Australia gene panels (green: diagnostic grade; amber: borderline; red: low evidence)

This panel contains genes associated with congenital ophthalmoplegia including those associated with congenital fibrosis of the extra-ocular muscles (CFEOM), Duane anomaly, Moebius syndrome, and gaze palsies. In addition, it includes genes associated with conditions where ophthalmoplegia can occur in infancy/early childhood as a common/prominent feature of a more complex syndromic, metabolic or neuromuscular condition.

Genes on the panel (55):
- MAFB (MAF bZIP transcription factor B): green, (monoallelic; Duane retraction syndrome 3, MIM#	617041) PMID:27181683 PMID:34964110
- TUBB2B (tubulin beta 2B class IIb): red, (monoallelic; Fibrosis of extraocular muscles, congenital; Cortical dysplasia, complex, with other brain malformations 7) PMID:23001566 PMID:11425694
- HPDL (4-hydroxyphenylpyruvate dioxygenase like): green, (biallelic; Neurodevelopmental disorder with progressive spasticity and brain white matter abnormalities, MIM#	619026) PMID:32707086
- MYMK (myomaker, myoblast fusion factor): green, (biallelic; Carey-Fineman-Ziter syndrome, MIM 254940) PMID:28681861 PMID:29560417
- PIEZO2 (piezo type mechanosensitive ion channel component 2): green, (monoallelic; Arthrogryposis, distal, type 5, MIM#	108145; Arthrogryposis, distal, type 3, MIM#	114300)
- CHRNB1 (cholinergic receptor nicotinic beta 1 subunit): green, (biallelic; Myasthenic syndrome, congenital, 2A, slow-channel, MIM#	616313)
- NDUFV1 (NADH:ubiquinone oxidoreductase core subunit V1): green, (biallelic; Mitochondrial complex I deficiency, nuclear type 4, MIM#	618225)
- SLC19A3 (solute carrier family 19 member 3): green, (biallelic; Thiamine metabolism dysfunction syndrome 2 (biotin- or thiamine-responsive encephalopathy type 2), MIM#	607483)
- KIF21A (kinesin family member 21A): green, (monoallelic; Fibrosis of extraocular muscles, congenital, 1/3B, MIM# 135700) PMID:15621876 PMID:15223798
- CHRNA1 (cholinergic receptor nicotinic alpha 1 subunit): green, (monoallelic; Myasthenic syndrome, congenital, 1A, slow-channel, MIM#	601462)
- SURF1 (SURF1 cytochrome c oxidase assembly factor): green, (biallelic; Mitochondrial complex IV deficiency, nuclear type 1 OMIM 220110) PMID:29933018
- MUSK (muscle associated receptor tyrosine kinase): green, (biallelic; Myasthenic syndrome, congenital, 9, associated with acetylcholine receptor deficiency, MIM#	616325)
- SALL4 (spalt like transcription factor 4): green, (monoallelic; Duane-radial ray syndrome, 607323)
- MGME1 (mitochondrial genome maintenance exonuclease 1): green, (biallelic; Mitochondrial DNA depletion syndrome 11, MIM#615084)
- MYH2 (myosin heavy chain 2): green, (both monoallelic and biallelic; Proximal myopathy and ophthalmoplegia, MIM# 605637) PMID:32578970
- OPA1 (OPA1 mitochondrial dynamin like GTPase): green, (monoallelic; Optic atrophy plus syndrome, MIM#	125250)
- SUCLA2 (succinate-CoA ligase ADP-forming subunit beta): green, (biallelic; Mitochondrial DNA depletion syndrome 5 (encephalomyopathic with or without methylmalonic aciduria) OMIM 612073)
- GRHL2 (grainyhead like transcription factor 2): red, (unknown; Fibrosis of extraocular muscles, congenital) PMID:29110737
- TYMP (thymidine phosphorylase): green, (biallelic; Mitochondrial DNA depletion syndrome 1 (MNGIE type) 603041) PMID:30775048
- CHAT (choline O-acetyltransferase): green, (biallelic; Myasthenic syndrome, congenital, 6, presynaptic, MIM#	254210)
- MT-TA (mitochondrially encoded tRNA alanine): green, (mitochondrial; Mitochondrial disease (MONDO:0044970), MT-TA-related) PMID:11715067 PMID:17825557
- REV3L (REV3 like, DNA directed polymerase zeta catalytic subunit): green, (monoallelic; M bius syndrome)
- CHRND (cholinergic receptor nicotinic delta subunit): green, (biallelic; Myasthenic syndrome, congenital, 3B, fast-channel, MIM#	616322)
- TUBB3 (tubulin beta 3 class III): green, (monoallelic; Fibrosis of extraocular muscles, congenital, 3A 600638; CFEOM3A) PMID:27428177 PMID:20074521
- C1QBP (complement C1q binding protein): green, (biallelic; Combined oxidative phosphorylation deficiency 33, MIM# 617713)
- POLG (DNA polymerase gamma, catalytic subunit): green, (biallelic; Mitochondrial DNA depletion syndrome 4A (Alpers type) MIM#203700; Mitochondrial DNA depletion syndrome 4B (MNGIE type) MIM#613662)
- NPC1 (NPC intracellular cholesterol transporter 1): green, (biallelic; Niemann-Pick disease, type C, 257220)
- PLXND1 (plexin D1): green, (monoallelic; M bius syndrome)
- RYR1 (ryanodine receptor 1): green, (biallelic; Minicore myopathy with external ophthalmoplegia 255320)
- HNRNPA2B1 (heterogeneous nuclear ribonucleoprotein A2/B1): green, (monoallelic; oculopharyngeal muscular dystrophy, MONDO:0008116, OMIM#620460)
- MT-ND2 (mitochondrially encoded NADH dehydrogenase 2): green, (mitochondrial; Mitochondrial disease (MONDO:0044970), MT-ND2-related) PMID:26258512 PMID:16738010
- PDHB (pyruvate dehydrogenase E1 subunit beta): green, (biallelic; Pyruvate dehydrogenase E1-beta deficiency, MIM#	614111)
- TWNK (twinkle mtDNA helicase): green, (both monoallelic and biallelic; Mitochondrial DNA depletion syndrome 7 (hepatocerebral type) 271245; Perrault syndrome 5 616138) PMID:32234020
- POLG2 (DNA polymerase gamma 2, accessory subunit): green, (both monoallelic and biallelic; Mitochondrial DNA depletion syndrome 16 (hepatic type) - 618528; Progressive external ophthalmoplegia with mitochondrial DNA deletions, autosomal dominant 4 - 6) PMID:21555342 PMID:16685652
- GBA1 (glucosylceramidase beta 1): green, (biallelic; Gaucher disease, type II, MIM#	230900)
- MTM1 (myotubularin 1): green, (x-linked; Myotubular myopathy, X-linked, MIM#	310400)
- SLC18A3 (solute carrier family 18 member A3): green, (biallelic; Myasthenic syndrome, congenital, 21, presynaptic OMIM 617239) PMID:20123977
- NDUFS1 (NADH:ubiquinone oxidoreductase core subunit S1): green, (biallelic; Mitochondrial complex I deficiency, nuclear type 5, MIM#	618226)
- HOXA1 (homeobox A1): green, (biallelic; Athabaskan brainstem dysgenesis syndrome; Bosley-Salih-Alorainy syndrome - 601536) PMID:17875913 PMID:20227628
- RRM2B (ribonucleotide reductase regulatory TP53 inducible subunit M2B): green, (both monoallelic and biallelic; Mitochondrial DNA depletion syndrome 8A (encephalomyopathic type with renal tubulopathy) - 612075; Mitochondrial DNA depletion syndrome 8B (MNGIE type) - 612075) PMID:19138848
- SLC9A6 (solute carrier family 9 member A6): green, (x-linked; Mental retardation, X-linked syndromic, Christianson type, MIM#	300243)
- COL25A1 (collagen type XXV alpha 1 chain): green, (biallelic; Fibrosis of extraocular muscles, congenital, 5, MIM# 616219) PMID:25500261 PMID:26486031
- MYF5 (myogenic factor 5): green, (biallelic; Ophthalmoplegia, external, with rib and vertebral anomalies, OMIM 61855) PMID:29887215 PMID:15386014
- MYO9A (myosin IXA): amber, (biallelic; Myasthenic syndrome, congenital, 24, presynaptic, MIM#	618198)
- ROBO3 (roundabout guidance receptor 3): green, (biallelic; Gaze palsy, familial horizontal, with progressive scoliosis, 1 (MIM#607313)) PMID:16525029
- PHOX2A (paired like homeobox 2A): green, (biallelic; Fibrosis of extraocular muscles, congenital, 2, MIM# 602078) PMID:14597037 PMID:22311481
- TUBA1A (tubulin alpha 1a): green, (monoallelic; Congenital fibrosis of the extraocular muscles, MONDO:0007614, TUBA1A-related) PMID:30677308 PMID:33649541
- DGUOK (deoxyguanosine kinase): green, (biallelic; Mitochondrial DNA depletion syndrome 3 (hepatocerebral type), OMIM 251880; Progressive external ophthalmoplegia with mitochondrial DNA deletions, autosomal rece) PMID:12205643
- CHN1 (chimerin 1): green, (monoallelic; Duane retraction syndrome 2, 604356) PMID:18653847
- COLQ (collagen like tail subunit of asymmetric acetylcholinesterase): green, (biallelic; Myasthenic syndrome, congenital, 5, MIM#	603034)
- ECEL1 (endothelin converting enzyme like 1): amber, (biallelic; Arthrogryposis, distal, type 5D - 615065; Congenital cranial dysinnervation disorder)
- BIN1 (bridging integrator 1): green, (biallelic; Centronuclear myopathy 2, MIM 255200)
- MFF (mitochondrial fission factor): green, (biallelic; Encephalopathy due to defective mitochondrial and peroxisomal fission 2, MIM#	617086) PMID:26783368
- CHRNE (cholinergic receptor nicotinic epsilon subunit): green, (biallelic; Myasthenic syndrome, congenital, 4B, fast-channel, MIM#	616324)
- LMOD3 (leiomodin 3): green, (biallelic; Nemaline myopathy 10, MIM#	616165) PMID:25250574

Parent terms: is a Ophthalmological disorders
